Involutional paraphrenia
Homo sapiens, DisGeNET, all sources

UMLS: C1571983
Class: Mental or Behavioral Dysfunction

Score 0.3 or more (25):
- CACNA1C (calcium voltage-gated channel subunit alpha1 C)
- CAT (catalase)
- CRHR1 (corticotropin releasing hormone receptor 1)
- EDN1 (endothelin 1)
- FKBP5 (FKBP prolyl isomerase 5)
- IFI6 (interferon alpha inducible protein 6)
- GAD1 (glutamate decarboxylase 1)
- GAD2 (glutamate decarboxylase 2)
- GALR1 (galanin receptor 1)
- NR4A1 (nuclear receptor subfamily 4 group A member 1)
- HTR2A (5-hydroxytryptamine receptor 2A)
- IL2 (interleukin 2)
- MPO (myeloperoxidase)
- RELN (reelin)
- SLC6A4 (solute carrier family 6 member 4)
- SOD2 (superoxide dismutase 2)
- TAC1 (tachykinin precursor 1)
- XDH (xanthine dehydrogenase)
- GALR3 (galanin receptor 3)
- GALR2 (galanin receptor 2)
- ISG15 (ISG15 ubiquitin like modifier)
- IFI44L (interferon induced protein 44 like)
- GAL (galanin and GMAP prepropeptide)
- TPH2 (tryptophan hydroxylase 2)
- FREM3 (FRAS1 related extracellular matrix 3)
